Organism: Mus musculus
Source: Enrichr library MGI Mammalian Phenotype Level 4 2024
Set type: genes associated with a phenotype
Resource: http://www.informatics.jax.org/

Genes (16):
Psph Kifbp Hmgxb3 H13 Chtop Cbx6 Capza2 Sh3pxd2a Rpgrip1l Atg16l1 Unk Actn4 Prrc2b Nsun2 Dbn1 Cmip

Gene list: Absent Hypoglossal Nerve MP:0013835
